Set: PMC4172779-13048 2014 87 MOESM1 ESM.pdf-115-MTERFD3 MTERF2
Species: Homo sapiens
Database: Enrichr library Rummagene transcription factors
Study: PMC4172779
Set type: gene sets mined from supplementary tables of open-access papers
Resource: https://rummagene.com/

Genes (40):
BPIFB2, REEP4, CD276, TMPRSS5, LY6G5C, ILKAP, LRRC27, TAS1R1, GKAP1, PRR3, DDHD1, ZKSCAN4, COL18A1, CXXC4, TUBB1, UBXN6, WDR82, WDCP, CLPTM1L, ULBP3, STARD5, COASY, ASXL3, ULBP2, ESX1,
TSEN2, ZKSCAN3, EPC1, TTYH3, COLEC12, TNKS2, PDCD1LG2, TRAF3IP3, ULBP1, SH3BP5L, CEP44, WNT5B, DNAJC5, ZNF436, CYB5B
